PMC6262310-Table 4.XLSX-miR-664-TGFBR2 TGFBR2
Homo sapiens, Enrichr library Rummagene kinases

Study: PMC6262310
Set type: gene sets mined from supplementary tables of open-access papers
Resource: https://rummagene.com/

Genes (32):
ABL1, ADAM8, BMX, CTNNBIP1, CYP26B1, DLG1, DUSP10, FOXP1, GLI2, GNAS, GNL1, GZMB, GZMH, IRF4, ITK, ITPKB, JAK3, LYN, NFATC2, P2RX7, POU4F1, PPARGC1B, PRDM1, PRDM16, PREX1,
RORC, SYK, ZBTB16, ZBTB46, ZEB1, ZFPM1, ZMIZ1
